# BL625 (PUM2)

Organism: Homo sapiens
Source: Harmonizome dataset NURSA Protein Complexes
Set type: protein complex
Association: protein-protein complex associations by identification of protein in complex recovered using IP-MS
Measurement: protein complex by immuno-precipitation followed by mass spectrometry

Genes (30):
NUMA1, LMNA, TJP1, NUCLEOLIN, MT1F, NRIP1, TUBB, TOP2A, TUBA1C, GAPDH, MSRA, MYH9, HSPA8, ACTB, BABAM1, RPS4X, HSPA5, HSPA1A, EXOSC4, TLK2, FLNA, ITGA6, NPM1, RPL7, SHROOM3,
RGS7, DCD, PUM2, HSCB, TLE3
